Organism: Dictyostelium discoideum
Source: Gene Ontology annotations
Aspect: molecular function
Evidence codes: IBA biological aspect of ancestor; IEA electronic annotation

Genes annotated directly (5):
- DDB_G0270344 (hypothetical protein): enables, IBA
- DDB_G0275859 (leucine-rich repeat-containing protein): enables, IEA
- sf3b3 (CPSF domain-containing protein): enables, IBA
- snrpA1 (U2 small nuclear ribonucleoprotein A'): enables, IEA; IBA
- lsm2 (LSM domain-containing protein): enables, IBA

GO term: U2 snRNA binding
Binding to a U2 small nuclear RNA (U2 snRNA).
Identifier: GO:0030620
Parent terms: is a snRNA binding
